# tRNA metabolic process

Organism: Danio rerio
Source: Gene Ontology annotations
Aspect: biological process
Evidence codes: IBA biological aspect of ancestor; IEA electronic annotation

The chemical reactions and pathways involving tRNA, transfer RNA, a class of relatively small RNA molecules responsible for mediating the insertion of amino acids into the sequence of nascent polypeptide chains during protein synthesis. Transfer RNA is characterized by the presence of many unusual minor bases, the function of which has not been completely established.

Genes annotated directly (2):
- dtd1 (D-aminoacyl-tRNA deacylase 1): involved in, IBA
- dalrd3 (DALR anticodon binding domain containing 3): involved in, IEA

Further genes annotated to more specific terms (116):
- trnt1 (tRNA nucleotidyl transferase, CCA-adding, 1)
- tyw3 (tRNA-yW synthesizing protein 3 homolog (S. cerevisiae))
- qtgal (queuosine-tRNA galactosyltransferase)
- osgep (O-sialoglycoprotein endopeptidase)
- trmt61b (tRNA methyltransferase 61B)
- qtrt1 (queuine tRNA-ribosyltransferase 1)
- mars2 (methionyl-tRNA synthetase 2, mitochondrial)
- trpt1 (tRNA phosphotransferase 1)
- rpusd1 (RNA pseudouridine synthase domain containing 1)
- tslig1 (tRNA splicing ligase complex subunit 1)
- trmt10c (tRNA methyltransferase 10C, mitochondrial RNase P subunit)
- urm1 (ubiquitin related modifier 1)
- cars2 (cysteinyl-tRNA synthetase 2, mitochondrial)
- dus1l (dihydrouridine synthase 1 like)
- iars2 (isoleucyl-tRNA synthetase 2, mitochondrial)
- qtman (queuosine-tRNA mannosyltransferase)
- kti12 (KTI12 chromatin associated homolog)
- mto1 (mitochondrial tRNA translation optimization 1)
- thg1l (tRNA-histidine guanylyltransferase 1-like)
- osgepl1 (O-sialoglycoprotein endopeptidase-like 1)
- pus1 (pseudouridine synthase 1)
- tyw5 (tRNA-yW synthesizing protein 5)
- trmt6 (tRNA methyltransferase 6 non-catalytic subunit)
- tars3 (threonyl-tRNA synthetase 3)
- wdr6 (WD repeat domain 6)
- polr3b (polymerase (RNA) III (DNA directed) polypeptide B)
- trmt11 (tRNA methyltransferase 11)
- rpp25a (ribonuclease P/MRP subunit p25, a)
- nars1 (asparaginyl-tRNA synthetase 1)
- ftsj1 (FtsJ RNA 2'-O-methyltransferase 1)
- mars1 (methionyl-tRNA synthetase 1)
- rpp25b (ribonuclease P/MRP subunit p25, b)
- mettl2a (methyltransferase 2A, methylcytidine)
- aars1 (alanyl-tRNA synthetase 1)
- rtcb (RNA 2',3'-cyclic phosphate and 5'-OH ligase)
- si:ch211-225b11.4 (si:ch211-225b11.4)
- trmt44 (tRNA methyltransferase 44 homolog)
- dus2 (dihydrouridine synthase 2)
- gatc (glutamyl-tRNA amidotransferase subunit C)
- eprs1 (glutamyl-prolyl-tRNA synthetase 1)
- tarbp1 (TAR (HIV-1) RNA binding protein 1)
- thumpd1 (THUMP domain containing 1)
- ctu1 (cytosolic thiouridylase subunit 1 homolog (S. pombe))
- gtpbp3 (GTP binding protein 3, mitochondrial)
- cars1 (cysteinyl-tRNA synthetase 1)
- trmt10b (tRNA methyltransferase 10B)
- tsen15 (TSEN15 tRNA splicing endonuclease subunit)
- iars1 (isoleucyl-tRNA synthetase 1)
- pop5 (POP5 homolog, ribonuclease P/MRP subunit)
- aars2 (alanyl-tRNA synthetase 2, mitochondrial (putative))
- hars (histidyl-tRNA synthetase)
- adat2 (adenosine deaminase tRNA specific 2)
- elp6 (elongator acetyltransferase complex subunit 6)
- trmt10a (tRNA methyltransferase 10A)
- sars1 (seryl-tRNA synthetase 1)
- rtraf (RNA transcription, translation and transport factor)
- qrsl1 (glutaminyl-tRNA amidotransferase subunit QRSL1)
- aarsd1 (alanyl-tRNA synthetase domain containing 1)
- farsa (phenylalanyl-tRNA synthetase subunit alpha)
- sars2 (seryl-tRNA synthetase 2, mitochondrial)
- ctu2 (cytosolic thiouridylase subunit 2 homolog (S. pombe))
- si:ch211-153b23.3 (si:ch211-153b23.3)
- elp3 (elongator acetyltransferase complex subunit 3)
- dtwd1 (DTW motif tRNA-uridine aminocarboxypropyltransferase 1)
- trmt1 (tRNA methyltransferase 1)
- elac1 (elaC ribonuclease Z 1)
- tprkb (Tp53rk binding protein)
- dars2 (aspartyl-tRNA synthetase 2, mitochondrial)
- dtwd2 (DTW motif tRNA-uridine aminocarboxypropyltransferase 2)
- dus3l (dihydrouridine synthase 3 like)
- wars2 (tryptophanyl tRNA synthetase 2, mitochondrial)
- cdkal1 (CDKAL1 threonylcarbamoyladenosine tRNA methylthiotransferase)
- polr3a (polymerase (RNA) III (DNA directed) polypeptide A)
- mettl1 (methyltransferase 1, tRNA methylguanosine)
- elac2 (elaC ribonuclease Z 2)
- tsen34 (TSEN34 tRNA splicing endonuclease subunit)
- tp53rk (TP53 regulating kinase)
- trmt5 (tRNA methyltransferase 5)
- wars1 (tryptophanyl-tRNA synthetase 1)
- gars1 (glycyl-tRNA synthetase 1)
- si:dkeyp-118h3.6 (si:dkeyp-118h3.6)
- ears2 (glutamyl-tRNA synthetase 2, mitochondrial)
- exosc2 (exosome component 2)
- elp1 (elongator acetyltransferase complex subunit 1)
- qars1 (glutaminyl-tRNA synthetase 1)
- sepsecs (Sep (O-phosphoserine) tRNA:Sec (selenocysteine) tRNA synthase)
- trmt1l (tRNA methyltransferase 1-like)
- rpp14 (ribonuclease P/MRP 14 subunit)
- yars1 (tyrosyl-tRNA synthetase 1)
- vars1 (valyl-tRNA synthetase 1)
- mocs3 (molybdenum cofactor synthesis 3)
- yars2 (tyrosyl-tRNA synthetase 2, mitochondrial)
- clp1 (cleavage factor polyribonucleotide kinase subunit 1)
- tars2 (threonyl-tRNA synthetase 2, mitochondrial)
- qtrt2 (queuine tRNA-ribosyltransferase accessory subunit 2)
- wdr4 (WD repeat domain 4)
- zcchc7 (zinc finger, CCHC domain containing 7)
- alkbh8 (alkB homolog 8, tRNA methyltransferase)
- si:ch211-256m1.8 (si:ch211-256m1.8)
- trit1 (tRNA isopentenyltransferase 1)
- pop1 (POP1 homolog, ribonuclease P/MRP subunit)
- prorp (protein only RNase P catalytic subunit)
- si:ch211-153b23.4 (si:ch211-153b23.4)
- tyw2 (tRNA wybutosine-synthesizing protein 2)
- pusl1 (pseudouridine synthase like 1)
- lars1b (leucyl-tRNA synthetase 1b)
- elp2 (elongator acetyltransferase complex subunit 2)
- rpp38 (ribonuclease P/MRP 38 subunit)
- trmu (tRNA 5-methylaminomethyl-2-thiouridylate methyltransferase)
- exosc10 (exosome component 10)
- elp5 (elongator acetyltransferase complex subunit 5)
- nsun3 (NOP2/Sun RNA methyltransferase 3)
- elp4 (elongator acetyltransferase complex subunit 4)
- exosc9 (exosome component 9)
- dus4l (dihydrouridine synthase 4 like)
- tyw1 (tRNA-yW synthesizing protein 1 homolog (S. cerevisiae))

Identifier: GO:0006399
Synonyms: tRNA metabolism
Parent terms: is a RNA metabolic process
Child terms with annotated genes: tRNA processing (81); tRNA transcription (2); tRNA decay (4); tRNA aminoacylation (32); aminoacyl-tRNA metabolism involved in translational fidelity (7)
